Organism: Homo sapiens
Source: ChEA3 tissue library, skin
Content: genes co-expressed with the factor in samples of this tissue

Co-expressed genes (300):
KIAA1217, TP63, MRTFB, SDR42E1, KLF3, EFCAB14, BLNK, MAST4, SACK1B, SGPP2, TET2, GAREM1, ESRP1, ARHGAP32, ABLIM1, FGD6, MTSS1, PRDM2, KIAA1671, PPP1R13B, LMO2, VN1R21P, RNF152, NCOA6, ERG,
SOX7, CCDC6, HIVEP1, CCNI, ATF7, TJP1, SLC2A3P1, MTRNR2L8, DOCK9, DSC3, CREB5, BACH2, CLCA2, MFSD6, SH3RF2, KAT6A, STON2, GRHL2, ABCA12, AIG1P1, GAB1, WNK1, PCP4L1, FKBP1AP2, EMP2,
TMEM254, OTX1, STIM2, CLDN1, TMEM154, LPAR5, GATAD2B, SLCO2A1, CTNND1, CERS3, MUC15, CLIP1, RP11-112L18.1, ATXN7, RFX7, FGFR2, CASP14, DAAM1, IL22RA1, DICER1, CRYBG1, FRRS1, GSDMC, NPNT, PRRG4,
RPL31P20, SH3D19, TTC39B, CASK, BRD10, VAV3, MPZL2, PIK3C2B, FRMD4B, NFIB, LGALS8, BHLHE40, SPEN, DST, LRRFIP1, ZNF750, CCSER2, ACVR1B, DSP, ERP27, MEF2A, NCOA3, SOSTDC1, PLXDC2, EP300,
FAM167A, HLF, MTRNR2L2, RBP1, MBNL3, PDZD2, NECTIN1, PTPN3, RASSF9, MXD1, TTC22, KCTD1, CALCRL, PTBP3, GJB2, VSNL1, N4BP1, MTUS1, CXCL14, GLI3, CTTNBP2NL, EXPH5, PGLYRP3, NFIA, USP31,
FAT2, PALMD, MTRNR2L1, DSG3, CD34, CREG1, SOS1, RAB25, RP11-452N17.1, SGPL1, SETBP1, TMEM131, KDM7A, ERN1, TNFSF10, TMCC1, PTPRE, GIMAP7, SLC12A6, LAMP3, MPP7, AC114812.10, ARHGEF3, GJB6, LGR5,
GRHL3, PER3, NUMB, ACP3, ALDH3A2, COBLL1, STRN, MAL2, ZBTB7C, HSPA4L, CCDC186, BARX2, GIMAP8, BAZ1A, CCDC3, MTRNR2L6, KLF5, MOB3B, NIPBL, PTPN12, RAB7B, TRIM29, LRIG3, FHIP1A, PIK3C2G,
ATP11B, SLAIN2, ZSCAN31, ANKHD1-EIF4EBP3, MARF1, BMPR2, EXOC6B, CD2AP, BAZ2B, HIVEP2, BCL11A, GRIP1, SPOPL, TET3, AC005588.2, CTD-2339M3.1, AC011431.1, RCOR1, GATA3, KALRN, PARD3, NIPAL4, MAX, SPAG1, GNAI1,
DDI2, DLG2, LRRC8B, PPM1L, AC021106.1, ASXL2, PECAM1, MICAL2, C21orf91, CHRAC1, CDH22, CA12, PLB1, DSG1, TAB2, FOXN3, SERTAD2, TC2N, FAM110C, MCC, AFDN, SERTAD4, EGR3, PAK6, JAG1,
ATP10D, FOSL2, KLF10, NCOA1, ESRP2, ZXDB, MTRNR2L12, CLASP1, MCTP2, CKMT1B, EDNRA, DSC1, MAP7, ZFP36L1, AFF1, ZBTB21, TCP11L2, ELOVL4, FRS2, BMP2K, RAPGEF5, CASP1P2, MYZAP, ITM2B, TP53AIP1,
IQANK1, NFATC3, MMAA, ADGRL3, SLC22A23, PARM1, OSBPL2, KTN1, MTF1, YWHAZ, MED13, RAB3IP, ZCCHC7, TENM2, PUM1, ATP6V1C2, GRHL1, FAM135A, SACK1F, C2CD2, GSK3B, RP5-884C9.3, ABI1, EGR2, UBN2,
ALOX12B, FOXN1, NFE2L2, CPEB4, NCOA2, UBE2QL1, SEMA4A, ALDH3B2, NEBL, GM2A, RP11-400G3.5, RASAL2, PLEKHG1, SMG7, IQGAP1, CNOT6L, CKMT1A, MED14, ERV3-1, TAL1, CHMP4C, RP11-512G4.1, NIPAL2, CASZ1, PRRC2C

Transcription factor: SMAD1 (SMAD family member 1)
